metanephric mesenchyme development
Homo sapiens, Harmonizome dataset GO Biological Process Annotations 2025

The biological process whose specific outcome is the progression of a metanephric mesenchyme from an initial condition to its mature state. This process begins with the formation of metanephric mesenchyme and ends with the mature structure. Metanephric mesenchyme is the tissue made up of loosely connected mesenchymal cells in the metanephros. (Gene Ontology, GO_0072075)

Link: http://amigo.geneontology.org/amigo/term/GO:0072075
Set type: biological process
Association: gene-biological process associations from curated gene annotations
Measurement: association by literature curation

Genes (11):
- OSR1 (odd-skipped related transcription factor 1)
- PRKD2 (protein kinase D2)
- WT1 (WT1 transcription factor)
- WNT4 (Wnt family member 4)
- PAX2 (paired box 2)
- STAT1 (signal transducer and activator of transcription 1)
- SHH (sonic hedgehog signaling molecule)
- BASP1 (brain abundant membrane attached signal protein 1)
- SIX4 (SIX homeobox 4)
- TCF21 (transcription factor 21)
- SIX1 (SIX homeobox 1)
